# minocycline CTD 00006338

Organism: Homo sapiens
Source: Enrichr library DSigDB
Set type: genes related to a drug: targets, kinase assay hits, perturbation signatures and literature links
Resource: http://tanlab.ucdenver.edu/DSigDB/DSigDBv1.0/

Genes (32):
- SLC22A6 (solute carrier family 22 member 6)
- VEGFC (vascular endothelial growth factor C)
- VEGFA (vascular endothelial growth factor A)
- CCL5 (C-C motif chemokine ligand 5)
- BACE1 (beta-secretase 1)
- XIAP (X-linked inhibitor of apoptosis)
- BCL2 (BCL2 apoptosis regulator)
- CASP3 (caspase 3)
- CXCL8 (C-X-C motif chemokine ligand 8)
- VEGFD (vascular endothelial growth factor D)
- EGLN1 (egl-9 family hypoxia inducible factor 1)
- IL6R (interleukin 6 receptor)
- SLC22A7 (solute carrier family 22 member 7)
- CYP2C9 (cytochrome P450 family 2 subfamily C member 9)
- TGFB2 (transforming growth factor beta 2)
- SLC2A1 (solute carrier family 2 member 1)
- MAPK8 (mitogen-activated protein kinase 8)
- CCL2 (C-C motif chemokine ligand 2)
- CYP3A4 (cytochrome P450 family 3 subfamily A member 4)
- MMP2 (matrix metallopeptidase 2)
- HIF1A (hypoxia inducible factor 1 subunit alpha)
- PRTN3 (proteinase 3)
- CCL4 (C-C motif chemokine ligand 4)
- CYP2D6 (cytochrome P450 family 2 subfamily D member 6 (gene/pseudogene))
- CCL3 (C-C motif chemokine ligand 3)
- F2RL1 (F2R like trypsin receptor 1)
- MMP13 (matrix metallopeptidase 13)
- CYP2C19 (cytochrome P450 family 2 subfamily C member 19)
- CYP1A2 (cytochrome P450 family 1 subfamily A member 2)
- VHL (von Hippel-Lindau tumor suppressor)
- DRD3 (dopamine receptor D3)
- JUN (Jun proto-oncogene, AP-1 transcription factor subunit)
